Organism: Homo sapiens
Source: Harmonizome dataset GO Cellular Component Annotations 2015
Set type: cellular component

Genes (7):
- TJP1 (tight junction protein 1)
- ABCB11 (ATP binding cassette subfamily B member 11)
- MTDH (metadherin)
- ABCB4 (ATP binding cassette subfamily B member 4)
- STARD10 (StAR related lipid transfer domain containing 10)
- ABCC2 (ATP binding cassette subfamily C member 2)
- DPP4 (dipeptidyl peptidase 4)

Set: intercellular canaliculus
An extremely narrow tubular channel located between adjacent cells. An instance of this is the secretory canaliculi occurring between adjacent parietal cells in the gastric mucosa of vertebrates. (Gene Ontology, GO_0046581)
Link: http://amigo.geneontology.org/amigo/term/GO:0046581
